Organism: Homo sapiens
Source: GTRD 20.06 (part 1 of 3)
Method: at least one ChIP-seq meta-cluster of the factor in the promoter, -1000 to +100 bp from the transcription start site

Bound genes (6624):
A2M, A2M-AS1, AAAS, AAMDC, AAMP, AAR2, AARS1, AARSD1, AATBC, ABAT, ABCA1, ABCA10, ABCA8, ABCB6, ABCB9, ABCC11, ABCC12, ABCC3, ABCD2, ABCD4, ABCF1, ABCF2, ABCG4, ABHD1, ABHD11,
ABHD12, ABHD13, ABHD14A, ABHD14A-ACY1, ABHD14B, ABHD16A, ABHD2, ABHD4, ABHD5, ABI2, ABI3, ABL1, ABTB2, AC002101.1, AC002310.2, AC002456.1, AC002470.1, AC003084.1, AC003102.1, AC004471.2, AC004771.3, AC004771.4, AC004803.1, AC004946.1, AC005225.1,
AC005229.4, AC005280.1, AC005288.1, AC005332.4, AC005381.1, AC005479.2, AC005725.1, AC005779.2, AC005972.1, AC005972.3, AC006299.1, AC006305.2, AC006449.2, AC006449.6, AC006946.2, AC007250.1, AC007283.1, AC007383.3, AC007389.5, AC007405.3, AC007563.2, AC007608.2, AC007638.1, AC007787.1, AC007834.1,
AC008067.1, AC008269.2, AC008277.1, AC008278.1, AC008429.3, AC008622.2, AC008687.3, AC008738.1, AC008738.2, AC008878.3, AC008897.2, AC008897.3, AC009088.2, AC009133.2, AC009133.4, AC009154.2, AC009403.2, AC009570.1, AC009720.1, AC009852.1, AC009955.4, AC009961.1, AC010145.1, AC010300.1, AC010326.3,
AC010327.5, AC010333.3, AC010335.1, AC010504.1, AC010538.1, AC010542.2, AC010761.5, AC010976.1, AC010980.1, AC011450.1, AC011462.3, AC011700.1, AC011933.4, AC011978.2, AC012150.1, AC012184.1, AC012313.9, AC012360.2, AC012366.1, AC012506.2, AC012615.1, AC012645.2, AC012668.2, AC013394.1, AC013472.2,
AC013546.1, AC013553.3, AC013565.3, AC015802.5, AC015813.1, AC015813.4, AC015845.2, AC015908.4, AC016700.3, AC016737.2, AC016831.1, AC017083.1, AC018541.1, AC018653.1, AC018653.3, AC018730.1, AC018761.2, AC019118.1, AC019131.1, AC020656.1, AC020922.4, AC021016.3, AC021491.4, AC021534.1, AC022098.4,
AC022167.1, AC022182.1, AC022400.2, AC022509.3, AC022893.3, AC023137.1, AC023669.1, AC025162.1, AC025165.4, AC025277.1, AC025287.3, AC025752.1, AC026471.4, AC027601.3, AC034102.3, AC040904.1, AC048341.2, AC048387.1, AC051619.6, AC051619.7, AC051649.1, AC053503.5, AC067750.1, AC068025.1, AC068205.1,
AC068473.5, AC068888.2, AC068987.3, AC073094.1, AC073263.1, AC073263.2, AC073283.2, AC073389.1, AC073957.1, AC074044.1, AC074050.2, AC074286.1, AC078846.1, AC078883.2, AC079305.1, AC079305.3, AC079313.2, AC083843.2, AC083862.2, AC084018.1, AC084018.2, AC084398.2, AC087071.2, AC087388.1, AC087741.1,
AC090115.1, AC090164.2, AC090607.5, AC090844.2, AC091062.1, AC091212.1, AC091271.1, AC091885.2, AC092069.1, AC092119.3, AC092140.2, AC092143.2, AC092484.1, AC092620.1, AC092720.1, AC092813.2, AC092868.2, AC093512.1, AC093620.1, AC093627.3, AC093627.7, AC093788.1, AC093904.1, AC093911.1, AC093915.1,
AC096536.2, AC097381.2, AC099343.2, AC099524.1, AC100793.2, AC100835.1, AC100836.1, AC102945.1, AC103681.2, AC103702.1, AC103794.1, AC103952.1, AC104135.1, AC104187.1, AC104564.4, AC104662.2, AC104695.4, AC104794.4, AC106745.1, AC106874.1, AC107375.1, AC108516.1, AC108681.1, AC110285.2, AC110597.3,
AC110769.1, AC110769.2, AC113331.1, AC115619.1, AC116667.1, AC119427.1, AC125611.3, AC126696.1, AC126773.6, AC128709.3, AC130456.1, AC131235.3, AC132872.1, AC133106.1, AC133550.3, AC135050.1, AC135178.2, AC135178.4, AC135178.6, AC136475.3, AC136475.5, AC136475.7, AC137579.1, AC137590.2, AC137735.1,
AC137834.2, AC139530.1, AC142472.1, AC145207.2, AC145207.7, AC145285.3, AC145285.6, AC233992.3, AC242988.1, AC244100.2, AC245014.3, AC245052.1, AC254629.1, AC254633.1, ACAA1, ACAD11, ACAD8, ACADVL, ACAP1, ACIN1, ACO2, ACOT11, ACOT13, ACOT7, ACOX1,
ACOX2, ACOXL-AS1, ACP1, ACRBP, ACSBG2, ACSF2, ACSL5, ACSM2B, ACSM3, ACSM5, ACSS2, ACSS3, ACTB, ACTG1, ACTMAP, ACTN1, ACTN2, ACTN4, ACTR2, ACTR3, ACTRT3, ACVR1, ACVR2A, ACYP2, ADA2,
ADAMTS10, ADAMTS14, ADAMTS3, ADAP1, ADARB1, ADAT2, ADAT3, ADCK2, ADCY4, ADCY5, ADCY6, ADCY7, ADD3, ADD3-AS1, ADGRE2, ADGRF3, ADGRG1, ADGRG3, ADGRL1, ADGRL2, ADH5, ADH5P2, ADH6, ADIPOR1, ADIPOR2,
ADISSP, ADM, ADNP, ADNP-AS1, ADORA2A-AS1, ADPGK, ADPGK-AS1, ADRA1A, ADRA1D, ADRM1, AEBP2, AFDN, AFF4, AFF4-DT, AFMID, AGAP1-IT1, AGAP2, AGBL1, AGBL5, AGBL5-AS1, AGER, AGFG2, AGGF1P4, AGK, AGK-DT,
AGO3, AGPAT1, AGPAT3, AGT, AGXT, AHCTF1, AHCY, AHDC1, AHR, AHSA1, AHSA2P, AHSG, AIF1, AIFM3, AIG1, AIMP1, AJ009632.2, AJM1, AJUBA, AK4, AK5, AKAP6, AKAP9, AKNA, AKR1A1,
AKR1B10, AKR1C2, AKT2, AL021578.1, AL021707.7, AL021937.4, AL023806.1, AL031665.2, AL031666.3, AL031848.1, AL033528.2, AL034428.1, AL034550.1, AL035420.1, AL035691.1, AL049597.2, AL049651.2, AL078581.3, AL080276.2, AL109614.1, AL110115.1, AL110292.1, AL110503.1, AL117335.1, AL117382.2,
AL118522.1, AL121583.1, AL121655.1, AL121760.1, AL121761.1, AL121890.5, AL121944.1, AL121992.2, AL132712.1, AL132801.1, AL132822.1, AL132857.1, AL133279.2, AL133342.1, AL135905.1, AL135937.1, AL136298.1, AL136301.1, AL137220.1, AL137798.1, AL137802.2, AL138820.1, AL138831.1, AL139246.5, AL139286.2,
AL139424.1, AL157813.1, AL158835.2, AL158847.1, AL160411.1, AL161640.1, AL161668.1, AL161729.4, AL161937.1, AL162231.2, AL162258.2, AL162311.3, AL162511.1, AL353633.1, AL353689.2, AL353803.4, AL354733.2, AL354861.3, AL354892.1, AL355075.3, AL355076.2, AL355482.1, AL355834.1, AL355990.2, AL356488.2,
AL356652.1, AL356752.1, AL357936.1, AL358472.4, AL358933.1, AL359636.1, AL359710.1, AL359711.2, AL359878.1, AL359915.1, AL360012.1, AL360091.3, AL365181.3, AL365436.2, AL390866.1, AL391095.2, AL392083.1, AL450267.1, AL450992.1, AL512598.1, AL512770.1, AL513211.1, AL513285.1, AL513542.1, AL583722.2,
AL592166.1, AL596087.3, AL596094.1, AL596188.1, AL645939.4, AL645941.1, AL662791.1, AL662844.4, AL731566.2, AL731577.2, ALB, ALCAM, ALDH3A2, ALDH6A1, ALDH7A1, ALDOA, ALG1, ALG10B, ALG3, ALG5, ALG9, ALK, ALKBH3, ALKBH5, ALKBH6,
ALMS1, ALOX12B, ALPI, ALPK2, ALX1, AMBP, AMBRA1, AMD1, AMDHD1, AMFR, AMIGO1, AMMECR1L, AMN1, AMOTL2, AMPD3, ANAPC2, ANAPC5, ANGEL1, ANGPTL8, ANKMY1, ANKRD11, ANKRD12, ANKRD13B, ANKRD13D, ANKRD17,
ANKRD17-DT, ANKRD20A5P, ANKRD23, ANKRD28, ANKRD36, ANKRD39, ANKRD52, ANKRD9, ANKS6, ANLN, ANO10, ANO6, ANO7, ANP32A, ANP32B, ANTKMT, ANTXR1, ANXA11, ANXA2, ANXA4, AOC4P, AOX1, AP000350.5, AP000547.3, AP000692.2,
AP000769.2, AP000936.1, AP001160.2, AP001160.3, AP001267.2, AP001412.1, AP001432.1, AP001547.1, AP001628.2, AP001790.1, AP001893.3, AP002761.4, AP003119.3, AP003385.3, AP003419.3, AP003555.1, AP004609.3, AP005329.3, AP005899.1, AP005901.2, AP1AR, AP1G1, AP1G2, AP1G2-AS1, AP1S1,
AP2A2, AP2M1, AP3B2, AP3S1, AP4M1, AP4S1, AP5M1, AP5S1, APBA3, APBB2, APBB3, APC2, APCDD1, APH1A, APLF, APMAP, APOA2, APOBEC3F, APOBEC3G, APOC1, APOC2, APOC3, APOE, APOH, APOLTP,
APP, APP-DT, APPBP2, APPL1, APTX, AQP3, AQP4-AS1, AQP7, ARB2A, ARF6, ARFGAP2, ARFGEF1-DT, ARFGEF2, ARFGEF3, ARFRP1, ARHGAP1, ARHGAP11B-DT, ARHGAP12, ARHGAP17, ARHGAP21, ARHGAP24, ARHGAP35, ARHGAP44, ARHGAP44-AS1, ARHGAP5,
ARHGAP6, ARHGAP9, ARHGDIA, ARHGEF1, ARHGEF10, ARHGEF11, ARHGEF12, ARHGEF16, ARHGEF18, ARHGEF2, ARHGEF2-AS2, ARHGEF25, ARHGEF33, ARHGEF39, ARID1A, ARID1B, ARID2, ARIH1, ARL14EP, ARL15, ARL5C, ARL6IP1, ARL6IP4, ARL6IP5, ARL6IP6,
ARL8B, ARMC10, ARMC6, ARMC8, ARMCX5, ARMCX5-GPRASP2, ARPC2, ARPC3, ARPC5L, ARPP19, ARRB1, ARRDC2, ARRDC3, ARRDC3-AS1, ARSA, ASAP3, ASB1, ASB2, ASCC1, ASF1A, ASGR1, ASGR2, ASH1L, ASIC1, ASIP,
ASNS, ASPH, ASPHD1, ASPM, ASPSCR1, ASXL1, ASXL2, ATAD1, ATAD2, ATAD3B, ATAD5, ATCAY, ATE1, ATF2, ATF3, ATF5, ATF6B, ATF7IP2, ATG101, ATG12, ATG13, ATG14, ATG16L1, ATG16L2, ATG7,
ATIC, ATL1, ATL2, ATN1, ATOSA, ATOSB, ATP11C, ATP1A2, ATP1A4, ATP23, ATP2A1, ATP2A2, ATP2A3, ATP2B2, ATP2B3, ATP2C1, ATP5F1B, ATP5MC2, ATP5MC3, ATP5MF, ATP5MF-PTCD1, ATP5MJ, ATP5PD, ATP6V0A1, ATP6V0B,
ATP6V0D1, ATP6V0D1-DT, ATP6V1A, ATP6V1B1, ATP6V1G2, ATP6V1G2-DDX39B, ATP8B2, ATP9A, ATP9B, ATXN1, ATXN10, ATXN1L, ATXN2, ATXN2L, ATXN7, ATXN7L1, ATXN7L3, ATXN7L3-AS1, AUNIP, AURKA, AUTS2, AVIL, AVPI1, AVPR1B-DT, AXIN2,
B3GALT9, B3GNT8, B4GALNT1, B4GALNT4, B4GALT2, B4GALT4, B4GALT5, B4GALT7, BACE1, BACH2, BAG6, BAHCC1, BAHD1, BAIAP2, BAK1, BAMBI, BANF1, BATF3, BAZ1A-AS1, BAZ2A, BAZ2B, BBC3, BBLN, BBS5, BBX,
BCAM, BCAN-AS2, BCAR1, BCAR3, BCAS3, BCL11A, BCL2, BCL2L11, BCL2L12, BCL2L13, BCL2L2, BCL2L2-PABPN1, BCL3, BCL6, BCL7B, BCL7C, BCORL1, BCR, BCRP8, BDH1, BDNF, BDP1, BEND5, BEND6, BFSP1,
BFSP2, BHLHE22-AS1, BHLHE40, BHLHE40-AS1, BICDL1, BICRAL, BIN3, BIRC2, BIRC7, BKGD, BLCAP, BLM, BLOC1S1, BLOC1S3, BLVRA, BMF, BMI1, BMP1, BMP10, BMP2K, BMP2K-DT, BMP4, BMPR1A, BMS1, BMS1P4,
BMS1P4-AGAP5, BNIP1, BNIP3L, BNIPL, BOC, BOD1, BOLA1, BOLA3, BOLA3-DT, BOP1, BPTF, BRAF, BRCA1, BRD2, BRD3OS, BRD7, BRD9, BRIP1, BRMS1L, BRPF1, BRPF3, BRWD1, BSG, BTBD16, BTBD19,
BTBD2, BTF3L4, BTNL12P, BTRC, BUB1B, BX284668.6, BX546450.1, BYSL, BZW1, C10orf67, C10orf88, C11orf58, C11orf68, C11orf86, C11orf98, C12orf42, C12orf42-AS1, C12orf57, C12orf60, C14orf119, C14orf93, C15orf61, C16orf95, C16orf95-DT, C17orf58,
C17orf75, C19orf38, C19orf48P, C19orf73, C1GALT1C1L, C1orf105, C1orf159, C1orf174, C1orf21, C1orf21-DT, C1orf50, C1QTNF5, C1RL, C1RL-AS1, C2, C20orf141, C20orf203, C20orf204, C21orf58, C21orf91, C22orf15, C2CD2, C2CD2L, C2orf42, C2orf68,
C2orf69, C2orf72, C2orf76, C3, C5AR1, C5orf22, C6, C6orf136, C6orf47, C6orf52, C6orf62, C7orf25, C8G, C8orf58, C8orf74, C8orf82, C9, C9orf163, CA13, CA14, CA4, CACNA1A, CACNA1I, CACNA2D4, CACNB1,
CACNB3, CACNB4, CACNG5, CAD, CADM1, CADPS, CADPS2, CALCB, CALD1, CALHM5, CALM1, CALM2, CALM3, CALML4, CALR, CAMK1, CAMK2D, CAMK2G, CAMK2N1, CAMKK1, CAMKMT, CAMLG, CAMSAP1, CAMSAP3, CAMTA2,
CAND1, CANT1, CANX, CAP1, CAP2, CAPG, CAPN12, CAPN14, CAPNS1, CAPRIN1, CAPS, CAPS2, CAPZB, CARD11, CARF, CARHSP1, CARHSP1-DT, CARMIL1, CARS1, CARS2, CASC11, CASC18, CASC3, CASP10, CASQ1,
CASS4, CASTOR3P, CAT, CATSPERD, CATSPERG, CATSPERZ, CAV2-DT, CBARP, CBFA2T2, CBL, CBLL1, CBLN3, CBX2, CBX3, CBX3P2, CBX4, CCAR2, CCBE1, CCDC107, CCDC124, CCDC137, CCDC138, CCDC142, CCDC144NL, CCDC146,
CCDC159, CCDC162P, CCDC163, CCDC174, CCDC183, CCDC185, CCDC197, CCDC28A, CCDC28A-AS1, CCDC3, CCDC30, CCDC38, CCDC43, CCDC47, CCDC57, CCDC66, CCDC77, CCDC82, CCDC85A, CCDC88A, CCDC88B, CCDC9B, CCIN, CCK, CCKBR,
CCL20, CCL25, CCL27, CCL5-AS1, CCM2L, CCN2, CCNC, CCND2, CCNG1, CCNG2, CCNI, CCNL1, CCNT2, CCPG1, CCR10, CCR7, CCSAP, CCT4, CCT6B, CCZ1P1, CD164, CD164L2, CD274, CD2AP, CD300LG,
CD3D, CD40, CD55, CD58, CD68, CD70, CD86, CD8A, CDC14A, CDC14B, CDC20B, CDC23, CDC25B, CDC25C, CDC40, CDC42, CDC42BPA, CDC42BPB, CDC42BPG, CDC42EP1, CDC50A, CDC5L, CDC73, CDCA5, CDCA7,
CDH13-AS2, CDH15, CDH23, CDHR3, CDIP1, CDIPT, CDIPTOSP, CDK10, CDK12, CDK14, CDK16, CDK17, CDK18, CDK2AP1, CDK5, CDK5R1, CDK5RAP1, CDK5RAP3, CDKL3, CDKN1A, CDKN1B, CDKN1C, CDR2, CDRT4, CDV3,
CDYL, CDYL-AS1, CEACAM1, CEACAM16-AS1, CEBPA, CEBPA-DT, CEBPB, CELF1, CENPBD1P, CENPK, CENPM, CENPN, CENPO, CENPP, CENPS, CENPS-CORT, CENPT, CENPU, CEP128, CEP131, CEP164, CEP170B, CEP250, CEP290, CEP295,
CEP350, CEP57, CEP57L1, CEP83, CEP83-DT, CEP95, CERS2, CERT1, CETN3-AS1, CFAP119, CFAP20, CFAP221, CFAP251, CFAP298, CFAP298-TCP10L, CFAP418, CFAP44, CFAP52, CFAP58, CFAP61, CFAP92, CFB, CFDP1, CFL1, CFL2,
CFLAR, CFTR, CGGBP1, CGREF1, CHAC2, CHCHD5, CHCT1, CHD2, CHD4, CHD5, CHD6, CHD7, CHD8, CHD9, CHD9NB, CHEK1, CHEK2, CHID1, CHKA, CHKB, CHLSN, CHMP1A, CHMP1B, CHMP3, CHP1,
CHP2, CHRAC1, CHRD, CHRNA4, CHST10, CHST3, CHTOP, CIAO3, CIMAP3, CIMIP5, CIPC, CIRBP, CIROP, CIZ1, CKLF, CKLF-CMTM1, CKS1B, CLASP1, CLASP2, CLASRP, CLCF1, CLCN7, CLDN4, CLDN6, CLIC1,
CLIC5, CLIC6, CLIP1, CLK2, CLK3, CLK4, CLLU1-AS1, CLNS1A, CLOCK, CLPB, CLPP, CLPX, CLSTN3, CLTC, CLTCL1, CLUHP3, CMBL, CMTM7, CMTR2, CNBD2, CNDP2, CNGA3, CNIH1, CNKSR1, CNKSR3,
CNN2, CNOT10, CNOT12, CNOT2, CNOT4, CNOT8, CNOT9, CNP, CNPPD1, CNTN5, CNTNAP1, CNTNAP2, CNTROB, COA4, COA7, COASY, COBLL1, COCH, COG1, COG4, COG5, COG8, COIL, COL10A1, COL13A1,
COL16A1, COL18A1, COL1A1, COL20A1, COL27A1, COL28A1, COL5A2, COL6A1, COL6A3, COL7A1, COLCA1, COLGALT1, COLQ, COMMD1, COMMD6, COMT, COPG1, COPRS, COPS3, COPS5, COPS6, COPS7A, COPS7B, COPS9, COPZ2,
COQ10A, COQ2, COQ3, COQ5, COQ8B, CORO1C, CORO7, CORO7-PAM16, COTL1, COX16, COX17, COX6A1, COXFA4L2, CPD, CPEB3, CPEB4, CPLX2, CPM, CPNE1, CPNE6, CPNE7, CPNE8, CPS1, CPSF1, CPSF4L,
CPSF7, CPT1C, CRACR2B, CRADD, CRAT, CRB2, CRCP, CREB3, CREB3L4, CREB5, CRELD1, CREM, CRHR1, CRIP3, CRKL, CRLS1, CROCC, CROCCP2, CROCCP3, CRTAP, CRTC2, CRYGS, CRYM, CSAD, CSE1L,
CSF3R, CSH2, CSHL1, CSK, CSKMT, CSNK1E, CSNK2A2, CSNK2B, CSPP1, CSRNP1, CSRNP2, CSRNP3, CST3, CST5, CST9, CSTB, CSTF1, CSTP1, CSTPP1, CT75, CTBP2, CTCFL, CTDNEP1, CTDP1, CTDSP1,
CTDSPL, CTDSPL2, CTH, CTIF, CTNNA1, CTNNA2, CTNNB1, CTNND1, CTPS1, CTSA, CTSG, CTSH, CTSK, CTU1, CU104787.1, CUEDC1, CUL1, CUL4B, CUL9, CUX1, CWC25, CWF19L2, CXCL16, CXorf58, CXXC5,
CYB561, CYB5B, CYB5R3, CYBA, CYC1, CYFIP2, CYGB, CYP1B1-AS1, CYP20A1, CYP21A2, CYP24A1, CYP26B1, CYP2A6, CYP2B6, CYP2D6, CYP2F1, CYP2W1, CYP3A7, CYP46A1, CYP4F12, CYP51A1, CYP51A1-AS1, CYREN, CYRIB, CYSRT1,
CYTH2, CYTL1, D2HGDH, DAB2, DAB2IP, DACT2, DACT3, DALRD3, DAND5, DAP3, DAPK3, DARS1-AS1, DAZAP1, DBH-AS1, DBI, DBNDD1, DBNDD2, DCAF11, DCAF15, DCAF17, DCAF5, DCAF6, DCAKD, DCBLD1, DCBLD2,
DCDC2, DCHS1, DCHS2, DCLRE1A, DCP1A, DCPH1, DCTD, DCTN1, DCTN2, DCTN5, DCTN6, DCTN6-DT, DCUN1D2, DCUN1D4, DCXR, DCXR-DT, DDA1, DDAH2, DDI2, DDIT4-AS1, DDN, DDR1, DDRGK1, DDX19B, DDX23,
DDX39A, DDX39B, DDX39B-AS1, DDX3X, DDX3Y, DDX5, DDX50, DDX56, DDX6, DEAF1, DEDD, DEFB126, DEK, DENND11, DENND1A, DENND1B, DENND1C, DENND2B, DENND2C, DENND4B, DENND5B, DENND5B-AS1, DEPDC5, DERL1, DERL2,
DESI2, DGAT1, DGAT2, DGCR2, DGCR8, DGKA, DGKQ, DHDDS, DHPS, DHRS13, DHRS2, DHRS4, DHRS4-AS1, DHRS4L2, DHX16, DHX29, DHX33, DHX8, DHX9, DIAPH1, DICER1, DIDO1, DIO2, DIPK2A, DIS3L2,
DISC1, DKKL1, DLG1, DLG1-AS1, DLG2, DLG4, DLGAP4-AS1, DLK2, DLL1, DLX1, DMAC2, DMAP1, DMBT1L1, DMPK, DMRT2, DMTF1-AS1, DMTN, DNAAF1, DNAAF9, DNAH7, DNAH9, DNAJA3, DNAJB13, DNAJB14, DNAJB2,
DNAJB5, DNAJB6, DNAJC13, DNAJC14, DNAJC22, DNAJC5, DNAJC5B, DNAJC6, DNAJC7, DNAJC8, DNALI1, DNLZ, DNM1, DNMBP, DNMT3A, DNMT3B, DNMT3L, DNPEP, DNPEP-AS1, DNPH1, DNTTIP1, DOC2A, DOC2B, DOCK10, DOCK11,
DOCK4, DOCK6, DOHH, DOK1, DOK4, DOLK, DPAGT1, DPCD, DPH6-DT, DPM2, DPM3, DPP10, DPP3, DPP8, DPP9, DPRX, DPY19L4, DPYSL2, DR1, DRAM1, DRAP1, DRC10, DRC12, DRC7, DRC8,
DRC9, DROSHA, DSCC1, DSCR10, DSG1, DSN1, DST, DSTN, DSTYK, DTD1, DTD2, DTNA, DUSP14, DUSP15, DUSP16, DUSP2, DUSP3, DUSP6, DUX4, DUX4L17, DVL2, DXO, DYNC1I2, DYNC1LI2, DYNLL1,
DYNLL2, DYNLL2-DT, DYNLT4, DYRK1A, DZANK1, E2F3, E2F4, E2F6, EAPP, EARS2, EBAG9, EBF1, EBF4, ECD, ECHDC1, ECM1P1, ECT2, EDA, EDC4, EDDM13, EDRF1-DT, EED, EEF1A1, EEF1AKMT2, EEF1AKMT3,
EEF1D, EEF1DP1, EEF1E1, EEF1G, EEF2K, EEFSEC, EEIG1, EFCAB13, EFCAB8, EFHB, EFHC1, EFHD1, EFNA1, EFS, EFTUD2, EGLN3, EGR1, EHBP1, EHBP1-AS1, EHD1, EHD2, EHMT1, EHMT2, EID2, EIF1,
EIF1AD, EIF2A, EIF2AK3, EIF2AK3-AS1, EIF2B3, EIF2B4, EIF2B5, EIF2D, EIF2S2, EIF3F, EIF3J, EIF3J-DT, EIF3KP2, EIF3L, EIF4A1, EIF4A2, EIF4A3, EIF4BP4, EIF4E, EIF4EBP1, EIF4G1, EIF4G2, EIF5, EIF5A, EIF5B,
EIF6, ELAPOR1, ELMOD1, ELN, ELOVL1, ELOVL2, ELOVL2-AS1, ELP3, ELP5, EMB, EMC3, EMC9, EMG1, EMG1-1, EMILIN3, EML2, EML3, EML4, EMP2, EMSY, EMX2, EMX2OS, ENC1, ENDOG, ENDOU,
ENDOV, ENO1, ENO1-AS1, ENO2, ENO3, ENPP1, ENPP3, ENPP7, ENSG00000100101, ENSG00000115239, ENSG00000119812, ENSG00000120709, ENSG00000124224, ENSG00000124593, ENSG00000139323, ENSG00000140650, ENSG00000145979, ENSG00000146147, ENSG00000150526, ENSG00000157306, ENSG00000159216, ENSG00000163156, ENSG00000166272, ENSG00000167807, ENSG00000169093,
ENSG00000170919, ENSG00000175604, ENSG00000176654, ENSG00000177337, ENSG00000180150, ENSG00000180385, ENSG00000181222, ENSG00000182057, ENSG00000182621, ENSG00000184414, ENSG00000186301, ENSG00000186854, ENSG00000187172, ENSG00000187695, ENSG00000188365, ENSG00000196295, ENSG00000197099, ENSG00000197536, ENSG00000197912, ENSG00000197943, ENSG00000200084, ENSG00000200385, ENSG00000203363, ENSG00000203441, ENSG00000203497,
ENSG00000203804, ENSG00000204055, ENSG00000204188, ENSG00000205414, ENSG00000205534, ENSG00000206417, ENSG00000206828, ENSG00000212555, ENSG00000213089, ENSG00000213295, ENSG00000213560, ENSG00000213568, ENSG00000213620, ENSG00000213959, ENSG00000214646, ENSG00000214900, ENSG00000215067, ENSG00000215154, ENSG00000215893, ENSG00000216523, ENSG00000216560, ENSG00000217566, ENSG00000217801, ENSG00000218617, ENSG00000218672,
ENSG00000219453, ENSG00000219992, ENSG00000220412, ENSG00000223419, ENSG00000223635, ENSG00000223734, ENSG00000223741, ENSG00000223799, ENSG00000223935, ENSG00000224157, ENSG00000224277, ENSG00000224388, ENSG00000224467, ENSG00000224505, ENSG00000224535, ENSG00000224888, ENSG00000224916, ENSG00000224961, ENSG00000225014, ENSG00000225401, ENSG00000225511, ENSG00000225582, ENSG00000225806, ENSG00000225813, ENSG00000225842,
ENSG00000225914, ENSG00000225971, ENSG00000225981, ENSG00000226028, ENSG00000226240, ENSG00000226284, ENSG00000226386, ENSG00000226536, ENSG00000226683, ENSG00000226789, ENSG00000226803, ENSG00000226819, ENSG00000226864, ENSG00000227028, ENSG00000227036, ENSG00000227370, ENSG00000227543, ENSG00000227634, ENSG00000227702, ENSG00000227722, ENSG00000227817, ENSG00000227946, ENSG00000228043, ENSG00000228065, ENSG00000228132,
ENSG00000228292, ENSG00000228709, ENSG00000228791, ENSG00000228953, ENSG00000229023, ENSG00000229155, ENSG00000229299, ENSG00000229386, ENSG00000229766, ENSG00000229853, ENSG00000229862, ENSG00000229931, ENSG00000229947, ENSG00000230142, ENSG00000230182, ENSG00000230400, ENSG00000230630, ENSG00000230647, ENSG00000230690, ENSG00000230783, ENSG00000230914, ENSG00000230952, ENSG00000230992, ENSG00000231113, ENSG00000231150,
ENSG00000231154, ENSG00000231162, ENSG00000231207, ENSG00000231328, ENSG00000231933, ENSG00000231991, ENSG00000232046, ENSG00000232104, ENSG00000232118, ENSG00000232296, ENSG00000232350, ENSG00000232505, ENSG00000232546, ENSG00000232608, ENSG00000232618, ENSG00000232675, ENSG00000232728, ENSG00000232909, ENSG00000232994, ENSG00000233045, ENSG00000233272, ENSG00000233307, ENSG00000233396, ENSG00000233402, ENSG00000233491,
ENSG00000233639, ENSG00000233720, ENSG00000233723, ENSG00000233766, ENSG00000233792, ENSG00000233829, ENSG00000234159, ENSG00000234261, ENSG00000234265, ENSG00000234274, ENSG00000234350, ENSG00000234625, ENSG00000234648, ENSG00000234690, ENSG00000235009, ENSG00000235042, ENSG00000235044, ENSG00000235084, ENSG00000235151, ENSG00000235214, ENSG00000235237, ENSG00000235289, ENSG00000235386, ENSG00000235695, ENSG00000235910,
ENSG00000235943, ENSG00000236008, ENSG00000236094, ENSG00000236153, ENSG00000236269, ENSG00000236352, ENSG00000236519, ENSG00000236527, ENSG00000236816, ENSG00000237294, ENSG00000237301, ENSG00000237419, ENSG00000237499, ENSG00000237525, ENSG00000237685, ENSG00000237786, ENSG00000237868, ENSG00000237980, ENSG00000238058, ENSG00000238151, ENSG00000238266, ENSG00000238279, ENSG00000238287, ENSG00000238290, ENSG00000239256,
ENSG00000239881, ENSG00000239899, ENSG00000239919, ENSG00000240219, ENSG00000240338, ENSG00000240429, ENSG00000240704, ENSG00000240793, ENSG00000240813, ENSG00000241690, ENSG00000241889, ENSG00000242444, ENSG00000242507, ENSG00000242537, ENSG00000242797, ENSG00000243609, ENSG00000243822, ENSG00000244301, ENSG00000244510, ENSG00000244619, ENSG00000244879, ENSG00000245322, ENSG00000245526, ENSG00000245958, ENSG00000246250,
ENSG00000246334, ENSG00000246560, ENSG00000246889, ENSG00000246982, ENSG00000247699, ENSG00000247853, ENSG00000248092, ENSG00000248101, ENSG00000248121, ENSG00000248235, ENSG00000248278, ENSG00000248397, ENSG00000248461, ENSG00000248613, ENSG00000248702, ENSG00000248925, ENSG00000249249, ENSG00000249289, ENSG00000249495, ENSG00000249516, ENSG00000249572, ENSG00000249590, ENSG00000249669, ENSG00000249996, ENSG00000250061,
ENSG00000250130, ENSG00000250174, ENSG00000250222, ENSG00000250264, ENSG00000250271, ENSG00000250299, ENSG00000250350, ENSG00000250441, ENSG00000250519, ENSG00000250599, ENSG00000250644, ENSG00000250656, ENSG00000250666, ENSG00000250938, ENSG00000251032, ENSG00000251131, ENSG00000251148, ENSG00000251301, ENSG00000251348, ENSG00000251396, ENSG00000251431, ENSG00000251461, ENSG00000251569, ENSG00000251680, ENSG00000252461

Factor: PCBP2 (poly(rC) binding protein 2)
